Organism: Homo sapiens
Source: miEAA, miRPathDB GO Biological process mature

microRNAs (5):
hsa-miR-3148, hsa-miR-199a-5p, hsa-miR-196b-5p, hsa-miR-206, hsa-miR-1-3p

microRNA set: cell communication by electrical coupling involved in cardiac conduction
